splicing factor binding (GO:1990935)
Homo sapiens, miEAA, GO Annotations indirect mature

microRNAs (98):
- hsa-miR-365a-5p
- hsa-miR-539-5p
- hsa-miR-454-3p
- hsa-miR-301a-3p
- hsa-miR-4639-5p
- hsa-miR-3529-5p
- hsa-miR-6747-3p
- hsa-miR-26a-2-3p
- hsa-miR-20b-5p
- hsa-miR-504-5p
- hsa-miR-6809-3p
- hsa-miR-493-5p
- hsa-miR-19a-3p
- hsa-miR-382-5p
- hsa-miR-1247-3p
- hsa-miR-6873-3p
- hsa-miR-296-3p
- hsa-miR-7152-5p
- hsa-miR-4722-3p
- hsa-miR-4638-5p
- hsa-miR-6741-3p
- hsa-miR-4314
- hsa-miR-8052
- hsa-miR-4284
- hsa-miR-6743-5p
- hsa-miR-29a-5p
- hsa-miR-20a-5p
- hsa-miR-924
- hsa-miR-130a-3p
- hsa-miR-423-3p
- hsa-miR-26a-1-3p
- hsa-let-7b-5p
- hsa-miR-19b-3p
- hsa-miR-1260b
- hsa-miR-6764-3p
- hsa-miR-548t-5p
- hsa-miR-4688
- hsa-miR-6833-3p
- hsa-miR-17-5p
- hsa-miR-4471
- hsa-miR-3074-5p
- hsa-miR-3199
- hsa-miR-6778-3p
- hsa-miR-6817-3p
- hsa-miR-4485-5p
- hsa-miR-4295
- hsa-miR-593-3p
- hsa-miR-93-5p
- hsa-miR-181b-3p
- hsa-miR-6506-5p
- hsa-miR-4789-3p
- hsa-miR-379-5p
- hsa-miR-365b-5p
- hsa-miR-330-5p
- hsa-miR-4768-5p
- hsa-let-7c-5p
- hsa-miR-325
- hsa-miR-2276-3p
- hsa-miR-495-5p
- hsa-miR-181b-2-3p
- hsa-miR-519d-3p
- hsa-miR-4420
- hsa-miR-6845-3p
- hsa-miR-8059
- hsa-miR-526b-3p
- hsa-miR-519a-3p
- hsa-miR-1281
- hsa-miR-127-5p
- hsa-miR-498-5p
- hsa-miR-106a-5p
- hsa-miR-7110-3p
- hsa-miR-130b-3p
- hsa-miR-6824-3p
- hsa-miR-519c-3p
- hsa-miR-326
- hsa-miR-619-5p
- hsa-miR-204-3p
- hsa-miR-1304-3p
- hsa-miR-627-5p
- hsa-miR-4646-5p
- hsa-miR-5680
- hsa-miR-6890-3p
- hsa-miR-106b-5p
- hsa-miR-10a-5p
- hsa-miR-3666
- hsa-miR-1292-5p
- hsa-miR-1307-3p
- hsa-miR-3192-5p
- hsa-miR-518c-5p
- hsa-miR-653-3p
- hsa-miR-615-3p
- hsa-miR-1976
- hsa-miR-519b-3p
- hsa-miR-301b-3p
- hsa-miR-548az-5p
- hsa-miR-6727-3p
- hsa-miR-376c-3p
- hsa-miR-3191-5p
